Mycoplasma mycoides subsp. mycoides SC str. PG1: curated Gene Ontology annotations
Source: UniProt-GOA
Evidence codes: ISS sequence or structural similarity

glycerol metabolic process (biological process, GO:0006071)
- glpK (Glycerol kinase): involved in, ISS

glycerol kinase activity (molecular function, GO:0004370)
- glpK: enables, ISS

glycine-tRNA ligase activity (molecular function, GO:0004820)
- glyQS (Glycine--tRNA ligase): enables, ISS

protein dimerization activity (molecular function, GO:0046983)
- glyQS: enables, ISS
